# negative regulation of mitochondrial fusion

Organism: Candida dubliniensis CD36
Source: Gene Ontology annotations
Aspect: biological process
Evidence codes: IEA electronic annotation

Any process that decreases the frequency, rate or extent of merging of two or more mitochondria within a cell to form a single compartment.

Genes annotated directly (1):
- UBC8 (E2 ubiquitin-conjugating protein): acts upstream of or within, IEA

Identifier: GO:0010637
Parent terms: is a regulation of mitochondrial fusion; is a negative regulation of organelle organization; is a negative regulation of developmental process
Regulates: negatively regulates mitochondrial fusion
